Disease: esophagus small cell carcinoma
Species: Rattus norvegicus
Database: Rat Genome Database disease ontology annotations
Identifier: DOID:7134
Synonyms: oat cell carcinoma of esophagus; Oat cell carcinoma of oesophagus; oesophagus small cell carcinoma
Parent terms: is a small cell carcinoma; is a esophageal carcinoma
Evidence codes: IEP expression pattern

Genes annotated directly (1):
- Krt14 (keratin 14): IEP PMID:16140947
